# regulation of stem cell proliferation

Organism: Canis lupus familiaris
Source: Gene Ontology annotations
Aspect: biological process
Evidence codes: IEA electronic annotation

Any process that modulates the frequency, rate or extent of stem cell proliferation. A stem cell is a cell that retains the ability to divide and proliferate throughout life to provide progenitor cells that can differentiate into specialized cells.

Genes annotated directly (2):
- HMGB2 (high mobility group box 2): involved in, IEA
- ZFP36L1 (ZFP36 ring finger protein like 1): involved in, IEA

Further genes annotated to more specific terms (19):
- LTBP3 (latent transforming growth factor beta binding protein 3)
- NR2E1 (nuclear receptor subfamily 2 group E member 1)
- TERT (telomerase reverse transcriptase)
- THPO (thrombopoietin)
- SOX11 (SRY-box transcription factor 11)
- ACE (angiotensin I converting enzyme)
- VEGFC (vascular endothelial growth factor C)
- TGFB1 (transforming growth factor beta 1)
- KDM1A (lysine demethylase 1A)
- FERMT1 (FERM domain containing kindlin 1)
- CCNE1 (cyclin E1)
- FBLN1 (fibulin 1)
- KDF1 (keratinocyte differentiation factor 1)
- KAT7 (lysine acetyltransferase 7)
- FERMT2 (FERM domain containing kindlin 2)
- MIR320 (microRNA mir-320)
- PTPRC (protein tyrosine phosphatase receptor type C)
- GJA1 (gap junction protein alpha 1)
- A0A8I3PPJ5

Identifier: GO:0072091
Parent terms: is a regulation of cell population proliferation
Regulates: regulates stem cell proliferation
Child terms with annotated genes: regulation of hematopoietic stem cell proliferation (4); regulation of mesenchymal stem cell proliferation (5); negative regulation of stem cell proliferation (3); positive regulation of stem cell proliferation (15)
